Phenotype: Constrictive median neuropathy
Species: Homo sapiens
Database: Human Phenotype Ontology gene annotations
Description: Injury to the median nerve caused by its entrapment at the wrist as it traverses through the carpal tunnel. Clinically, constrictive median neuropathy is characterized by pain, paresthesia, and weakness in the median nerve distribution of the hand.
Identifier: HP:0012185
Parent terms: is a Entrapment neuropathy

Genes with this phenotype in their diseases (17):
- SH3TC2 (SH3 domain and tetratricopeptide repeats 2): susceptibility to mononeuropathy of the median nerve, mild (OMIM:613353, 5/5)
- GPR101 (G protein-coupled receptor 101): Acromegaly (ORPHA:963, frequent)
- SAA1 (serum amyloid A1): AA amyloidosis (ORPHA:85445, occasional)
- FBN1 (fibrillin 1): Geleophysic dysplasia (ORPHA:2623, occasional)
- B2M (beta-2-microglobulin): Variant ABeta2M amyloidosis (ORPHA:314652, frequent)
- TTR (transthyretin): carpal tunnel syndrome 1 (OMIM:115430); amyloidosis, hereditary systemic 1 (OMIM:105210); ATTRV30M amyloidosis (ORPHA:85447, frequent); 1 more
- ARSB (arylsulfatase B): mucopolysaccharidosis type 6 (OMIM:253200, 15/38)
- GSN (gelsolin): AGel amyloidosis (ORPHA:85448, frequent)
- AIP (AHR interacting HSP90 co-chaperone): Acromegaly (ORPHA:963, frequent)
- LTBP3 (latent transforming growth factor beta binding protein 3): Geleophysic dysplasia (ORPHA:2623, occasional)
- GNPTAB (N-acetylglucosamine-1-phosphate transferase subunits alpha and beta): Mucolipidosis type III alpha/beta (ORPHA:423461, occasional); mucolipidosis type III, alpha/beta (OMIM:252600, 1/1)
- GNAS (GNAS complex locus): Pseudohypoparathyroidism type 1A (ORPHA:79443, frequent); Pseudohypoparathyroidism type 1C (ORPHA:79444, frequent)
- COMP (cartilage oligomeric matrix protein): carpal tunnel syndrome 2 (OMIM:619161, 14/14)
- ADAMTSL2 (ADAMTS like 2): Geleophysic dysplasia (ORPHA:2623, occasional)
- LMNA (lamin A/C): familial partial lipodystrophy, Dunnigan type (OMIM:151660, 2/2)
- IDUA (alpha-L-iduronidase): Hurler syndrome (OMIM:607014); Scheie syndrome (OMIM:607016)
- CCND1 (cyclin D1): Multiple myeloma (ORPHA:29073, occasional)
